Rgg iModulon
Streptococcus pyogenes, iModulonDB, dataset modulome

Regulator: Rgg
Category: Uncharacterized
Overlap with the known regulon: precision 85%, recall 3%
Method: independent component analysis of an RNA expression compendium
Expression variance explained: 0.92%

Member genes:
- SP5448_00635: competence protein ComG [Function unknown]
- yabJ (SP5448_00790): endoribonuclease L-PSP [Translation, ribosomal structure and biogenesis]
- pfoR (SP5448_00795): transcriptional regulator [Carbohydrate transport and metabolism]
- SP5448_00800: ATP synthase subunit G [Function unknown]
- ntpI (SP5448_00805): ATP synthase subunit I [Energy production and conversion]
- ntpK (SP5448_00810): ATP synthase subunit K [Energy production and conversion]
- ntpE (SP5448_00815): ATPase V [Energy production and conversion]
- ntpC (SP5448_00820): ATP synthase subunit C [Energy production and conversion]
- ntpG (SP5448_00825): ATP synthase subunit F [Energy production and conversion]
- ntpA (SP5448_00830): ATP synthase subunit A [Energy production and conversion]
- ntpB (SP5448_00835): ATP synthase subunit B [Energy production and conversion]
- ntpD (SP5448_00840): ATP synthase subunit D [Energy production and conversion]
- SP5448_00890: hypothetical protein [Function unknown]
- serS (SP5448_02120): serine--tRNA ligase [Translation, ribosomal structure and biogenesis]
- yxeN (SP5448_02740): amino acid ABC transporter permease [Inorganic ion transport and metabolism]
- tcyN (SP5448_02745): amino acid ABC transporter ATP-binding protein [Amino acid transport and metabolism]
- cysK (SP5448_02915): cysteine synthase [Amino acid transport and metabolism]
- SP5448_03665: hypothetical protein [Function unknown]
- sdaAB (SP5448_09315): serine dehydratase [Amino acid transport and metabolism]
- sdaAA (SP5448_09320): serine dehydratase [Amino acid transport and metabolism]
